Organism: Rattus norvegicus
Source: Rat Genome Database disease ontology annotations
Evidence codes: ISO sequence orthology

Genes annotated directly (1):
- Card11 (caspase recruitment domain family, member 11): ISO from OMIM; ISO from ClinVar PMID:17576681

Disease: immunodeficiency 11B
A T cell deficiency characterized by defects in T-cell activation, increased IgE, eosinophilia and early childhood onset of moderate to severe atopic dermatitis that has material basis in heterozygous mutation in the CARD11 gene on chromosome 7p22.2.
Identifier: DOID:0111958
Synonyms: atopic dermatitis, elevated IgE, and eosinophilia; IMD11B; immunodeficiency 11B with atopic dermatitis
Parent terms: is a autosomal dominant disease; is a T cell deficiency
